cellular response to nitrogen starvation (GO:0006995)
Mus musculus, miEAA, GO Annotations indirect mature

microRNAs (14):
- mmu-miR-142a-5p
- mmu-miR-149-5p
- mmu-miR-216c-5p
- mmu-miR-30e-5p
- mmu-miR-3105-5p
- mmu-miR-335-3p
- mmu-miR-340-5p
- mmu-miR-377-3p
- mmu-miR-425-5p
- mmu-miR-466f-3p
- mmu-miR-466q
- mmu-miR-467f
- mmu-miR-669c-3p
- mmu-miR-672-3p
